# GO0071407 cellular response to organic cyclic compound

Organism: Homo sapiens
Source: miEAA, miRWalk GO mature

microRNAs (84):
hsa-let-7b-5p, hsa-let-7c-5p, hsa-let-7e-5p, hsa-miR-1-3p, hsa-miR-103a-3p, hsa-miR-106b-5p, hsa-miR-10a-5p, hsa-miR-10b-5p, hsa-miR-1226-3p, hsa-miR-124-3p, hsa-miR-125a-5p, hsa-miR-125b-5p, hsa-miR-1260b, hsa-miR-1301-3p, hsa-miR-130a-3p, hsa-miR-130b-3p, hsa-miR-138-5p, hsa-miR-140-5p, hsa-miR-148a-3p, hsa-miR-148b-3p, hsa-miR-149-5p, hsa-miR-155-5p, hsa-miR-15a-5p, hsa-miR-15b-5p, hsa-miR-16-5p,
hsa-miR-17-5p, hsa-miR-181a-5p, hsa-miR-181d-5p, hsa-miR-183-5p, hsa-miR-185-5p, hsa-miR-186-5p, hsa-miR-18a-5p, hsa-miR-190a-5p, hsa-miR-192-5p, hsa-miR-193a-5p, hsa-miR-193b-3p, hsa-miR-196a-5p, hsa-miR-19a-3p, hsa-miR-19b-3p, hsa-miR-200a-3p, hsa-miR-203a-3p, hsa-miR-204-5p, hsa-miR-20b-5p, hsa-miR-21-5p, hsa-miR-2116-3p, hsa-miR-214-3p, hsa-miR-215-5p, hsa-miR-218-5p, hsa-miR-221-3p, hsa-miR-222-3p,
hsa-miR-24-3p, hsa-miR-26a-5p, hsa-miR-26b-5p, hsa-miR-27b-3p, hsa-miR-296-3p, hsa-miR-296-5p, hsa-miR-30a-5p, hsa-miR-30b-5p, hsa-miR-30c-5p, hsa-miR-30d-5p, hsa-miR-3176, hsa-miR-32-5p, hsa-miR-320a-3p, hsa-miR-320c, hsa-miR-326, hsa-miR-331-3p, hsa-miR-335-5p, hsa-miR-346, hsa-miR-34a-5p, hsa-miR-361-5p, hsa-miR-455-3p, hsa-miR-484, hsa-miR-501-5p, hsa-miR-532-3p, hsa-miR-615-3p,
hsa-miR-633, hsa-miR-744-5p, hsa-miR-769-3p, hsa-miR-877-3p, hsa-miR-92a-3p, hsa-miR-93-3p, hsa-miR-96-5p, hsa-miR-98-5p, hsa-miR-99b-5p
